GO term: Scc2-Scc4 cohesin loading complex
Species: Mus musculus
Database: Gene Ontology annotations
Description: A eukaryotically conserved heterodimeric protein complex (comprising adherin and the chromatid cohesion factor MAU2/Scc4/Ssl3) required for the loading of a cohesin, complex onto DNA.
Identifier: GO:0090694
Synonyms: Mis4-Ssl3 cohesin loading complex
Parent terms: is a SMC loading complex
Aspect: cellular component
Evidence codes: IBA biological aspect of ancestor; IEA electronic annotation; ISO sequence orthology; ISS sequence or structural similarity

Genes annotated directly (2):
- Mau2 (MAU2 sister chromatid cohesion factor): part of, ISS; IBA; ISO
- Nipbl (NIPBL cohesin loading factor): part of, ISS; IBA; IEA; ISO
